Gene set: ALN(WBbt:0006851)
Species: Caenorhabditis elegans
Database: WormEnrichr library Anatomic Associations WormBase 2018
Set type: genes associated with an anatomical structure

Genes (30):
ast-1, C15C8.4, cam-1, che-7, cho-1, dgn-1, dop-1, eat-20, egl-2, egl-36, gpa-10, inx-3, inx-7, lad-2, lgc-55, mec-1, mpz-1, poml-1, pxf-1, ser-2, sng-1, syg-2, tol-1, unc-103, unc-17,
unc-32, unc-36, unc-47, unc-53, unc-73
